Organism: Homo sapiens
Source: ChEA3 tissue library, circulatory
Content: genes co-expressed with the factor in samples of this tissue

Co-expressed genes (300):
ZNF814, RP11-9J18.1, C4BPB, OLA1P3, FAM135B, HMGB3P9, CAPS2, FAM47E, KIAA2012, CTD-2554C21.2, MTO1, SHPRH, AKR1B15, TSEN2, ADH4, PCNX4, ZNF283, CCDC125, GTF2IP7, AC008072.1, DELEC1, UNC80, RP11-453N18.1, ZNF562, HLA-L,
GADL1, IGFL4, DYNAP, GALR1, CCDC30, EFCAB5, SLC6A20, ZNF445, RP11-99A14.1, ZNF670-ZNF695, RP11-484L7.2, VNN3P, ERVW-1, ZNF154, GOLGA2P5, RP11-308D16.2, STK33, CCDC83, ZNF549, TIGD1, ABHD12B, TAS2R64P, ARMC8, OR11A1, AC024560.3,
WHAMMP3, KIAA0825, LINC02898, USP45, AL023806.1, FGF13, CHP2, CFL1P1, ZNF347, RP11-203I2.2, DST, DPY19L2P2, CYB5R4, CYB5R5, TLL2, B4GALNT2, KCNB1, B3GALT5, NPIPB4, SULT1C5P, KANSL1L, PPP2R2B, TMC2, CTD-2311M21.2, ZNF141,
GPATCH2L, CECR7, AGO3, RP11-646I6.3, ZNF37A, VPS26BP1, ARHGAP5, RP5-1063M23.3, SERPINA10, AACSP1, PPP5D1P, CCDC148, C8orf34, AP3B2, RP11-455G16.1, ZNF440, TTC34, SMG1P3, INTS6, GOLGA2P11, MYSM1, ZNF788P, ANKRD20A19P, RASEF, ANKLE1,
APOL4, CLOCK, ACSM2A, CTD-2206N4.4, HAPSTR1, ACSBG1, ZNF529, ZNF774, ACSM6, ZNF44, UNC13C, ADGB, C6orf163, BMS1P1, ASH1L, CPN2, PRSS48, RP11-124L9.2, CDKL5, ZNF782, SNX13, ZNF546, INSYN2A, ADCY2, GLB1L3,
ZNF233, PDE6A, AC004076.7, SAMD8, NXNL2, LHFPL5, SPDYE5, ZNF655, UGT1A1, ACOT11, ZNF519, EFCAB13, VPS13D, SHC4, MAGI2, ZNF776, ZNF470, SLC27A5, SMAD2, LRRTM2, ZNF439, NIBAN3, FEM1B, C2orf81, RDH16,
EPPIN, NPAP1, TPH2, UTS2B, FAR2P2, SACK1F, KLRD1, PDXDC2P, SMG1, KMT2C, ALG11, TMEM236, RAB21, AC109486.1, TRAPPC3L, FAM135A, SPDYE16, LASP1NB, FYB2, CRLF3, C2CD3, RALGAPA1, CCDC66, ZNF431, REDIC1,
RP1-37M3.8, AC073333.1, CARINH, CCDC171, TEX9, PCDHA4, SNX29P2, ACADSB, COA1, GABPB2, POLR1HASP, HELB, SPATA6L, BCLAF3, TAS2R30, ZNF225, C12orf76, TBL1XR1, RGSL1, MTRFR, NUFIP2, CFAP69, ZNF37BP, WHAMMP2, PRDM5,
CRYBG3, RAB3IP, SLC60A2, AC092881.1, C2orf92, OXNAD1, USP15, ZNF586, WTIP, ACSM2B, ZNF667, AL136097.1, PTGR2, ARID2, ZNF429, PUS7L, RP11-420A21.1, CHRM5, REV3L, SPEF2, RP11-33B1.1, EBLN2, RP11-504P24.3, SMC5, GPR155,
DGKH, ASPA, SETX, PFN1P2, MKLN1, POU5F2, RGMA, STARD9, CEP350, NPIPB9, PATE4, LRCH3, UBE3D, SLC14A2, PGBD2, TAS2R18P, ATAD2B, RP11-153M7.3, BRWD1, SPDYE1, KCNJ13, GGNBP1, TMEM14EP, AGO2, GCSAML,
GK5, RIF1, RNF115, PALM2AKAP2, ZNF675, NF1, ASB4, THADA, DDHD1, MUC20, RP11-1060J15.3, LPP, TMEM229B, RP4-593M8.1, OTULIN, ZNF621, FAM151B, CCDC122, HMBOX1, CFAP221, FAM13B, HSPE1P13, ZNF791, CLLU1, PCNX1,
ZNF551, ZNF605, GARNL3, INO80D, SLMAP, ZC3H11D, ATP10B, ZFP14, RPL5P13, UBR3, MTND4LP9, HUNK, ODF2L, IYD, CFLAR, STK3, ZNF91, ZNF638, TYW5, POLR2J3, ZNF765, BRAF, NBEAL1, ANGEL2, TUT4

Transcription factor: ZNF587B (zinc finger protein 587B)
